# mmu04514 Cell adhesion molecules CAMs

Organism: Mus musculus
Source: miEAA, miRWalk Pathways mature

microRNAs (27):
mmu-let-7b-5p mmu-miR-101a-3p mmu-miR-124-3p mmu-miR-136-5p mmu-miR-138-5p mmu-miR-143-3p mmu-miR-149-5p mmu-miR-155-5p mmu-miR-15a-5p mmu-miR-16-5p mmu-miR-17-5p mmu-miR-181a-5p mmu-miR-190a-5p mmu-miR-19b-3p mmu-miR-223-3p mmu-miR-24-3p mmu-miR-26a-5p mmu-miR-30e-5p mmu-miR-324-3p mmu-miR-340-5p mmu-miR-34b-5p mmu-miR-362-5p mmu-miR-425-5p mmu-miR-541-5p mmu-miR-758-3p
mmu-miR-7b-5p mmu-miR-9-5p
